GO term: hair follicle cell proliferation
Species: Rattus norvegicus
Database: Gene Ontology annotations
Description: The multiplication or reproduction of hair follicle cells, resulting in the expansion of a cell population.
Identifier: GO:0071335
Parent terms: is a cell population proliferation
Aspect: biological process
Evidence codes: IEA electronic annotation; ISO sequence orthology

Genes annotated directly (4):
- Rhbdf2 (rhomboid 5 homolog 2): involved in, IEA; ISO
- Dicer1 (dicer 1 ribonuclease III): acts upstream of or within, ISO
- Lamc1 (laminin subunit gamma 1): involved in, ISO
- Dlx3 (distal-less homeobox 3): involved in, IEA; ISO
